Organism: Homo sapiens
Source: Harmonizome dataset DepMap CRISPR Gene Dependency
Set type: cell line
Association: gene-cell line associations by sensitivity of cell line to gene knockdown
Measurement: relative cell proliferation

Genes (847):
INTS6L, ESRP1, FGFR3, MPG, CHAC1, ATM, ERCC6, FOXC1, CFC1B, EEF1AKMT4, H1-1, NBN, ETAA1, EME1, DNAJC27, LRWD1, OAS3, ZC2HC1B, SRGAP1, WRAP53, SHF, EXO1, MOSPD3, TSPAN6, STPG1,
SCAPER, FRG1, IQGAP3, TBC1D8B, PRKAG3, DCK, NEIL1, PPARG, CST6, OR6A2, SEMA4B, RNF139, AP1M2, CARD6, ZNF474, FLOT2, GPR179, ABCD4, FLOT1, SS18, GALNTL6, KRTCAP3, DESI1, RAD54L, ARPC5L,
ARID4A, PSMC3IP, SWSAP1, HTR7, IGFBP4, JSRP1, TECPR2, SEC61A2, P2RY1, UBN1, CRELD1, PCBD2, CACUL1, MADD, IFNLR1, SERINC2, FCER2, ZNF575, TRIM31, BORCS6, RANBP9, NLRX1, STAG1, SLC37A1, CXorf65,
CHKB, ZNF367, NICOL1, RAB31, GALNT13, XTBD1, KPNA4, ACP2, SEMA4F, FBXO17, CFAP410, PDE6B, NAV1, ZC3HC1, TBX3, IRAK3, RASGRP1, DNAJC24, NEUROG1, MMACHC, FBXO2, CREBZF, RAB3GAP2, CNNM1, SVEP1,
CLDN2, TK1, PHLDB1, CHADL, SLF1, RGCC, IRAK1BP1, TNFSF18, FBXW7, GSTO2, TRDN, MKRN2OS, ELMO3, INO80E, P4HTM, LRRFIP1, SLC6A11, TSNAX, GOLGA7, ZDHHC2, SLC5A7, MAGEC2, METTL23, TOR4A, PRMT7,
HDAC8, FANCC, OR52E6, AHI1, RALGAPB, SKIL, PAFAH2, LRRC61, JOSD1, PLAA, ZNF442, CD22, DENND2B, TENT5B, EGFL7, TMPRSS3, OR9A4, BPNT1, SUPT3H, DTHD1, TXNDC15, RNF2, RAET1E, SPATA24, TRIM46,
LYST, TTLL9, MRM1, GMCL1, MSH6, GPAM, KPNA6, ACYP1, RNF169, SNAI2, NUDCD2, MOBP, SEMA3A, LRP12, SELENOI, APEX2, CAPN15, EPCAM, TMEM101, ACTL7B, DLL4, MKLN1, FANCG, SLC7A14, ENO2,
DPP7, RXRA, WNT10B, FUNDC2, C5orf15, GPATCH2, TUSC1, DOK6, AKR1C2, EN1, PLCL1, MUS81, SDF2L1, FANCE, ZDHHC16, HOXA11, CCDC25, OXLD1, SFR1, CPA2, ADPGK, TTC13, RB1, ACOXL, DUSP3,
OTUD3, TMED5, ATG13, GPSM2, SLC1A5, LTB4R2, CREBL2, IQGAP1, TFPT, MARVELD3, UCP2, NOL3, UPF3A, OVOL1, CASP9, AMMECR1L, LRFN4, MTR, PIGS, RPS6KA4, GALNT4, KLF10, RNF216, AKAP4, CRTAP,
TMIGD2, HNRNPA0, RAD54L2, NEB, GGA3, CAPRIN1, GEN1, SPSB3, GLMP, AUNIP, LGALS2, PLCG1, SHROOM4, PGAP1, PLCB2, STX2, P2RY14, TAS2R14, FANCA, STAC3, HOXD9, MUC4, ZNF346, EPHB4, RHEX,
RPRML, FANCF, ENPP3, ZNF491, ACTRT3, RNF31, NUDT19, TMA7, CAND2, CLK4, MARCHF4, OR5M9, TAPT1, CYP4X1, ATXN7L3B, PAGR1, ZNG1A, ZNF44, PNPLA7, WDSUB1, GDAP1, FANCL, ITGA3, BTBD10, XPO7,
LAPTM5, LOXL2, TGFB1, ANGPTL4, RABL2B, OSR2, TMEM243, ZDHHC24, FZR1, FGA, PITX3, MBD3L1, KBTBD11, NME5, ENDOD1, GIGYF2, CPT2, IL11, CLDN23, SYTL4, TTC3, SUN2, CRISPLD1, WDR90, PCDHA11,
UBE2A, ZNF638, SDR39U1, GIPR, SLC30A10, C19orf47, EFCAB11, PHLDA1, BIRC2, GDPD1, VSIG10, TSPYL4, SOX8, CATSPER1, SYNJ2BP, EBI3, KLK15, L3MBTL2, METTL2A, OR2T4, ATAD1, IQCH, TRHDE, H2BC26, WNT7A,
DDB2, DAZL, UBAP2, FIBP, PAOX, MAP3K7, ACCS, CEP97, FLCN, TIA1, IL23A, MINDY2, C12orf56, SLX4, CATSPERG, WBP4, SLC33A1, PPP1R14A, PCYT2, FAM131A, LRATD1, GOLGB1, DEFB134, AHCYL2, HLA-DQA2,
TRIM49D1, XRCC1, IZUMO4, VPS4B, AGTPBP1, RELL2, EFNB3, CENPX, DALRD3, UPP2, TEKT2, PPP3CA, HILPDA, CIZ1, SHC4, FN3K, MYBPC3, EXT1, ASB9, CARMIL1, NDFIP2, PLAU, ZNF728, ZIC5, GRHL2,
ESRP2, GPR101, ETFRF1, PRR12, FAM110B, NEMF, CANT1, SNAP29, CDC25C, GPATCH8, PRMT6, STARD4, FKBP7, LARP1, CTSS, PGM2, MACROH2A1, GCFC2, DNAJA2, EIF4E2, NECTIN3, NAPSA, C11orf65, NUDT8, PIGQ,
YWHAH, ITGB6, RBM34, GREM2, BRWD3, FAM229A, PRKAB1, HIBADH, RAB11A, FRAT2, SNAP47, NUDT12, LARP4, MOCOS, HES3, TM4SF1, LIPN, CHMP1A, SOCS1, SLC22A5, ZNF445, C2orf76, CAVIN1, SMIM2, PLA2G5,
LGALS3BP, FLNC, TTL, HNRNPUL2, LCN6, TAS2R46, NAA30, PIK3R2, FBXO43, B4GALT7, NUDT22, ARHGAP5, CHD1L, FAM216A, CERS1, RIMKLA, OR52K1, NPHP1, USP15, CHRND, TAL1, KDM1B, YIF1A, SULT2A1, ITGB4,
PACSIN1, SSH1, ACAP3, ADAMTS8, SLC39A8, TRAP1, DBNDD1, NUDT17, QPCT, ZFYVE1, FAM13B, METTL25, FAM180A, TOR1AIP2, DHX29, ABHD1, TRAF3IP2, DIP2A, EFNA3, SNX17, EZH1, OTC, IGFBP3, ILRUN, STIP1,
CYP2D6, PCDHGA1, COMMD3, TRDMT1, AMN, ST8SIA2, MBNL1, APIP, SS18L1, PRDM7, CCDC122, UNC45A, KRTAP19-6, GATD3, ATCAY, ENDOV, FBXO33, PZP, SECISBP2L, NEO1, SPATA22, FOXL1, H3C3, BRWD1, BRK1,
MYLIP, PLA2G7, ARRDC1, ZNF512B, ZNF26, CHRM5, KLF7, NBL1, PAPSS2, LTAP1, SDF2, PCDHA2, FGFBP3, DEFB136, NLRP11, PHF10, MTHFD1L, IER3IP1, RB1CC1, SLMAP, SLC16A8, ZDHHC19, TRPM4, MYL4, TEAD3,
IER3, ZNF792, VMA21, COIL, SOX2, TRNP1, MED25, SOX4, SLC25A28, TAF7L, GBP2, CEP43, GGCX, MOB2, JAG1, IL20, PRAMEF14, TRMT61B, PLA2G4B, ALMS1, CASKIN2, CTXN1, ESRRG, SLC35B2, SFN,
DDX53, SPINT2, IRF2BP2, PRKCH, GDA, BAZ1A, ZNF623, CAMK4, NPHP4, FIGNL1, NKX2-5, CNIH4, COL6A6, SERHL2, HMGCL, CRLF3, PLAC9, RMI2, NHLRC3, ITGBL1, GARRE1, UBE2O, NSMCE4A, DAPK3, EIF5AL1,
DHX40, AP1G1, DCANP1, DOLK, NUDT10, WDR4, SNX22, H2AC25, H2BC10, ZNF683, WDR6, S100P, MNT, FYTTD1, RMDN2, WASHC5, YIPF5, LANCL3, FADD, TFDP2, TSSK3, FAAP100, IL36G, USP13, ZYG11B,
MUC21, RAB11FIP3, STOX1, VTA1, GNPTG, SIX5, FAM181A, TBCCD1, PCDHB6, MPZL1, SMDT1, TPP2, NOTUM, LRRC1, SDC4, CCDC22, IL1RAPL2, RNF19A, GLRX3, NEU3, SGK1, KLHDC10, TCN1, DGCR6, HAGHL,
DNAJC15, BBLN, PROCA1, TCL1B, ADIRF, NIPSNAP1, ALOX5AP, RDM1, B3GALT1, BABAM1, FETUB, RPS6KB1, CDH23, ZNF622, ABRAXAS1, PEDS1, DNAJC4, NDUFAF2, PLOD3, SWI5, LBHD1, SCAND1, GGNBP2, CD9, KLF3,
CTNNA3, TPCN2, SHISA4, CHGA, GSTT2B, IGF2BP2, SGSM3, H4C3, NUDT7, ZMYND12, MAB21L1, RNH1, RAD18, PAAF1, NCOA6, ZNF707, TMEM201, TRPC4, PRKAB2, SLC17A4, XYLT2, POLE3, ZNF697, DLEC1, AKAP8L,
HDAC11, LYPD6, RFX8, PAPLN, TMEM167A, MIB1, CYP11A1, DCHS1, CCDC28B, ARL6IP6, PIGM, MACC1, FOXK1, PPIH, MYO18A, SFT2D3, MARCHF9, WDR54, EBF2, RRH, PLEKHA6, GPIHBP1, TLCD1, TCF7, EHD1,
TBC1D5, ERMN, HTRA1, CDR2L, RHAG, HMOX1, NR2F6, GID8, TAB2, BRCA1, REX1BD, NPB, RASSF6, SEMA4A, SH2D5, ZBTB42, PIGR, ISOC1, GRXCR2, DENND5B, PUM1, SLC16A13, MINPP1, TMEM184B, TBX5,
SPATS1, USF2, THUMPD2, ANAPC16, NPBWR2, UCHL5, OR10A2, IFI35, ATP8B2, MT1G, KCNE2, PPP6R3, DSCC1, BNIP3, SPATA2L, CLK1, EYA3, SMOC2, HELQ, ADNP, OR2A25, PLD6, B4GALT3, KIF2A, CZIB,
AIF1, RPRD1A, TMEM59, VSX2, DYNC2I2, DEPDC1, SLC71A2, MANEAL, ERP29, FBXO28, MYOF, TRAF2, CHST14, MARCKSL1, TCF7L1, CPNE5, LHX1, ZNF414, TAF4, RCC2, MRPL40, FBXL2, RPS6KC1, GFRA4, MTNR1A,
PIWIL2, GLIPR1, DPH5, STAR, CDH24, NFRKB, WDR76, C17orf75, VPS4A, MAL, C1orf56, FIS1, CDK5RAP2, ANXA11, MUC20, SAFB, SPATA13, CYP27B1, CAB39, RAG1, NPPC, MSH3, SH3BGRL3, TRIM32, DPH6,
JMJD6, ZC3H6, MPHOSPH8, TIPRL, SCN5A, MRC2, IGFLR1, CSTF2, ATP6V0A1, CTSA, PLP1, SREK1IP1, CGB7, MVB12A, PSMD9, OR8S1, CXXC1, UXS1, XXYLT1, PSME3IP1, ZMYM2, GRB14, CPVL, SREBF2, ATP10A,
TMEM52, ACOT7, MESP2, KDM5C, POLN, HRH3, MFAP4, UAP1L1, REEP1, FHL3, SLITRK3, RRP36, METRN, TNPO1, SHE, PFKFB4, CORO1C, DCLK1, GFY, SCFD2, TTBK2, MICALL2

Gene set: UMUC14
Urethral Urothelial Carcinoma cell line (Cancer Dependency Map)
Link: https://depmap.org/portal/cell_line/ACH-001408
